Organism: Homo sapiens
Source: Probes & Drugs

Targets (8):
- CDK2 (cyclin dependent kinase 2): biochemical pActivity 6.68
- CDK1 (cyclin dependent kinase 1): biochemical pActivity 6.62
- CCNB3 (cyclin B3): biochemical pActivity 6.62
- CCNA2 (cyclin A2): biochemical pActivity 6.68
- CCNB2 (cyclin B2): biochemical pActivity 6.62
- CCNA1 (cyclin A1): biochemical pActivity 6.68
- NEK2 (NIMA related kinase 2): biochemical pActivity 4.92
- CCNB1 (cyclin B1): biochemical pActivity 6.62

Compound: PD004606
